# vessel

Organism: Homo sapiens
Source: Harmonizome dataset GeneRIF Biological Term Annotations
Set type: biological term
Association: gene-biological term associations from literature-supported statements describing functions of genes
Measurement: association by literature curation

Genes (247):
PTX3, CCBE1, ANG, MMP3, MUC4, MIR126, HEY1, APOE, HGF, CXCL16, SLIT2, CX3CL1, KLK2, LEP, NOTCH3, VASN, MFGE8, JUN, THBS1, TOPBP1, CCR8, STAT5A, F7, NOS3, CSF2,
GATA1, XRCC1, PFKFB3, EGFR, GJB2, GZMB, HDAC9, HSPB1, CXCR3, LYVE1, PROZ, CLEC1B, PALLD, CRP, SEMA3F, MPO, SLC22A1, IGFBP4, CXADR, TNFSF10, ITGB1, SELPLG, HTR2A, CD40LG, PROX1,
SPRY2, HOXB5, COL4A1, ABCB1, SOX18, JAK2, TLR4, ANTXR1, FOXC2, CD151, VEGFD, PDLIM7, APP, PRTN3, NOSTRIN, PDPN, ACE, PLAU, EPO, PDGFRB, NF1, PDGFB, LAMB1, STAT1, PAK1,
PTP4A3, P2RY12, EFNB2, FLT1, IL6, GRK2, TP63, FBLN7, CXCL11, ADAMTS1, ITGA6, EGFL7, HMOX1, PRDX6, CXCR4, VCAM1, TGFB1, CDH1, SLC22A3, NDP, CCNE1, MX1, LAMC2, IL22, FOXP3,
PRF1, NAA15, PTEN, LOX, BIRC5, DKK1, WASL, LPP, FGB, MUC1, DCN, LEPR, HTR1A, C3, ORAI1, CCR2, CASP3, FN1, SERPINE1, FGF2, CCND1, COL4A3, CDH5, F3, RHOA,
KCNQ5, CXCL12, TGFBR3, PLA2G15, PTPN11, SELE, UQCC1, PIK3R2, PGF, SELL, CCL2, NME1, SCARB1, KCNQ1, RGS5, NTRK2, ADGRL4, LIPG, ITGB3, NRP1, GRK4, MMP2, IL1B, ICAM1, RLN2,
CXCL5, MYC, AGTR2, ANGPTL4, CYTH2, ADRB3, NOS1, HPSE, UHRF1, MMP7, VEGFC, HAND1, ENG, ANGPTL3, DLL4, PDPK1, EDN1, PON2, LPA, GATA3, SLC22A2, MDK, PTGS2, CYBA, MAF,
IFNG, AGTR1, LRP1, RRAS, ADIPOQ, NOS2, ITGA5, IGF1, TEK, ACVRL1, CCL11, ANGPT2, PRKAA2, KDR, PTH, BMP10, TNF, PTGER4, TREX1, C4B, HLX, HOXA13, TGM2, FLT4, GDF2,
AGER, SERPINF1, CHRM2, MMP9, PKN1, PRKD2, ANGPT1, TP53, MMP14, TLR2, IGFBP3, CX3CR1, NPPC, CMA1, PTN, CDK6, TERT, SPNS2, PRKCD, CCR7, HSPD1, PPP2R5A, MALAT1, NPPB, GSK3B,
PECAM1, VEGFA, NOTCH1, CLDN5, LAMA4, ILK, MCAM, PANX1, ESR1, MMP17, AGGF1, CCN1, ANGPTL2, AQP1, HAMP, EPHB4, ADRB2, INS, ADAM17, CXCL8, LPL, HIF1A
